Organism: Gallus gallus
Source: miEAA, MirGeneDB node family precursor

microRNAs (6):
- gga-mir-100
- gga-mir-10a
- gga-mir-10b
- gga-mir-125b-1
- gga-mir-125b-2
- gga-mir-99a

microRNA set: Eumetazoa
